Organism: Homo sapiens
Source: miEAA, MNDR precursor

microRNAs (18):
hsa-mir-1180, hsa-mir-1236, hsa-mir-1247, hsa-mir-1287, hsa-mir-511, hsa-mir-545, hsa-mir-582, hsa-mir-589, hsa-mir-600, hsa-mir-611, hsa-mir-619, hsa-mir-627, hsa-mir-635, hsa-mir-641, hsa-mir-654, hsa-mir-662, hsa-mir-769, hsa-mir-935

microRNA set: Sarcoma ewing
